Organism: Candida tropicalis MYA-3404
Source: Gene Ontology annotations
Aspect: biological process
Evidence codes: IEA electronic annotation

Genes annotated directly (1):
- PPZ1 (salt homeostasis regulator): acts upstream of or within, IEA

GO term: regulation of TORC1 signaling
Any process that modulates the frequency, rate or extent of TORC1 signaling.
Identifier: GO:1903432
Synonyms: regulation of TORC1 signal transduction
Parent terms: is a regulation of TOR signaling
Regulates: regulates TORC1 signaling
